# glycerophospholipid flippase activity

Organism: Homo sapiens
Source: Harmonizome dataset GO Molecular Function Annotations 2023
Set type: molecular function
Association: gene-molecular function associations from curated gene annotations
Measurement: association by literature curation

Genes (11):
- ABCA3 (ATP binding cassette subfamily A member 3)
- ABCA4 (ATP binding cassette subfamily A member 4)
- ABCB1 (ATP binding cassette subfamily B member 1)
- ATP10A (ATPase phospholipid transporting 10A (putative))
- ATP10B (ATPase phospholipid transporting 10B (putative))
- ATP11A (ATPase phospholipid transporting 11A)
- ATP11C (ATPase phospholipid transporting 11C (ATP11C blood group))
- ATP8A1 (ATPase phospholipid transporting 8A1)
- ATP8A2 (ATPase phospholipid transporting 8A2)
- ATP8B1 (ATPase phospholipid transporting 8B1)
- ATP8B2 (ATPase phospholipid transporting 8B2)

Link: http://amigo.geneontology.org/amigo/term/GO:0140333
